Gene list: mRNA processing(Mus musculus)
Species: Mus musculus (genes given as human orthologs)
Database: Harmonizome dataset WikiPathways Pathways 2014
Link: http://www.wikipathways.org/instance/WP310_r78419
Set type: pathway

Genes (398):
TARDBP, IGF2BP1, CIRBP, SF3B1, MRPL11, SUPT5H, TMEM163, EXOSC9, SLIRP, EIF4E2, PCBP1, ACO1, CSTF2, CPEB4, SNRPN, MAK16, RBM12, EIF3G, NIP7, RBMS2, PABPC1, SRSF9, PPARGC1A, ENOX2, MSI2,
SRSF2, RBM15B, PARK7, SSB, CLK4, DDX1, SRPK1, SFSWAP, HNRNPF, CPSF2, RBM38, OAS3, RPS23, PCBP4, IMP4, RBM26, RBMX2, ERGIC2, CPSF7, AFG3L2, XRN2, HNRNPC, OAS1, RBM4B, RNASEL,
TMED10, EIF4E3, NCBP2, TXNL4A, POLR2G, SRPK2, SBNO1, DDX39B, LSM7, PABPC4, RBM42, TERT, PRPF18, DHX9, CSTF1, PAPOLB, RNMT, NUDT21, PUM2, PABPC5, ZNF346, DDX19B, DNAJC8, NXF1, CSTF2T,
PRPF3, AIMP1, RBM47, RPL22, RPS28, LSM2, PHF5A, SMC1A, RBM18, FXR2, PPIL4, SLTM, ILKAP, SECISBP2, DNAJC17, SRSF4, DHX15, PSKH1, RALY, GGCX, RBMXL2, LSM8, CPSF1, RPL32, PRPF40A,
RBM41, SPEN, PUF60, RBM43, SLU7, SF3B3, ADAD1, CPEB3, TLR5, DDX19A, SRP19, DHX8, GRSF1, SCAF8, RPS29, PRMT2, PSPC1, FDX2, EXOSC4, WBP4, SNRNP40, RBM45, SNRPA1, PUM1, TRMT2A,
AUH, RNPC3, RBM28, PPM1G, BCLAF1, U2SURP, SYNJ2, RPL39, RBM4, DDX24, ZNF622, RPS24, ZNF638, CNOT4, AKAP1, RPS20, CELF2, CIZ1, ANKRD33B, PRPF6, RNGTT, HNRNPDL, DIS3L2, RALYL, POLDIP3,
RPL9, RBM17, EIF2D, RPS11, HNRNPAB, DDX20, CLK3, NONO, HNRNPD, EIF4G3, PPIE, ELAVL1, CSDE1, TARBP2, RBM10, EFTUD2, RBM11, RNPEPL1, EIF4G2, SUGP1, SRSF6, RBM19, RPS7, HNRNPL, HNRNPM,
DIS3, SNRPF, RDM1, PTBP1, LSM1, SNRPB2, SNU13, NOL8, DDX5, WDR55, NIFK, DICER1, TTC39A, CELF5, ENOX1, RBM34, EIF4A2, SRSF1, RPS9, CDK9, RBM14, ZCRB1, BRCA1, HNRNPA0, EIF4H,
ACIN1, ZMAT2, CFB, TDRD7, TIA1, CELF3, PPP1R8, RPL8, HNRNPLL, ADAT1, POLR2A, SRSF3, EXOSC5, RPS4Y1, TAF15, BOLL, U2AF2, RBM6, IMP3, HNRNPA2B1, EIF3B, RNASET2, PUM3, MYEF2, DDX3X,
DDX4, NUCLEOLIN, RNPS1, ZRSR2, RPL19, RBM39, HNRNPA1L2, TSN, ZNF830, EIF4A3, DHX38, PABPN1, DDX39A, PCOLCE, SNRNP35, CELF4, HNRNPK, RBM5, TTC14, BRWD1, PCBP3, MRPS28, RPL26, DDX21, FBL,
PTBP3, PAPOLA, CPSF4, DHX16, DDX56, TRA2B, VIRMA, ELMOD3, ADARB2, RAD21, SF3B2, CLK2, SRSF11, RPS6, CD2BP2, SYNCRIP, ESRP2, ELAVL2, PRPF40B, EIF4E, ZMAT4, GATC, DDX25, PRMT1, RPL7,
RBM22, FXR1, CLK1, RBM12B, TRAF6, PRPF4, RPL11, MRM3, EXOSC8, CPEB1, SNRPD1, RPL38, HNRNPR, CYP4F2, SRSF7, SRP14, COL4A3, SRP54, SFPQ, NOP9, SF3B6, RPS14, TIAL1, DAZ2, SLC6A8,
RNASEH2A, NPM1, MATR3, SLBP, PRP4K, LINGO1, RNPEP, G3BP1, OAS2, ALKBH8, RAVER1, FMR1, HNRNPH1, RBMS1, CDC40, RBMS3, RAE1, BICC1, SART3, ANKAR, HNRNPU, CPSF3, RPP14, LSM11, RBM3,
LTV1, RBFOX2, DND1, SRP68, SF3B5, CLP1, ADAR, RO60, BARD1, DDX41, ZNF385A, RBMX, UHMK1, PCBP2, ABCB4, LSM4, PPARGC1B, SNRNP70, RBPMS2, IGF2BP3, NAA38, RBFOX1, SON, PRPF8, HNRNPH2,
SNRPB, METTL3, NELFE, SF3A1, PTBP2, CSAD, TUT1, NUFIP1, SNRPD3, HTATSF1, SRP9, ERAL1, PPP1R14B, RPS13, SPOP, DCAF1, SREK1, DDX6, SLC25A4, STAU1, TRMT1L, RPL12, RBM8A, CSTF3, YBX1,
RBPMS, EXOSC7, SRSF10, SNRPD2, RPL37, MSI1, ELAVL4, MBNL1, ESRP1, RBM7, ZBP1, SUGP2, TNRC6C, QKI, ATXN1, ELAVL3, SF3A3, EIF2AK2, SAFB2, SF3B4, TRIM21, ILF3, PAPOLG
